Organism: Mus musculus
Source: miEAA, GO Annotations indirect mature

microRNAs (33):
mmu-miR-328-3p, mmu-miR-15a-5p, mmu-miR-331-3p, mmu-miR-216b-5p, mmu-miR-669n, mmu-miR-329-3p, mmu-miR-301b-3p, mmu-miR-760-5p, mmu-miR-23a-3p, mmu-miR-129-5p, mmu-miR-669c-5p, mmu-miR-223-3p, mmu-miR-342-3p, mmu-miR-362-3p, mmu-miR-3093-5p, mmu-miR-24-3p, mmu-miR-486b-5p, mmu-miR-466o-3p, mmu-miR-216a-5p, mmu-miR-466f-3p, mmu-miR-486a-5p, mmu-miR-27a-3p, mmu-miR-3065-5p, mmu-miR-377-3p, mmu-miR-29b-3p,
mmu-miR-34b-5p, mmu-miR-466i-3p, mmu-miR-5125, mmu-miR-466m-3p, mmu-miR-204-5p, mmu-miR-9-5p, mmu-miR-339-5p, mmu-miR-1931

microRNA set: positive regulation of cysteine-type endopeptidase activity (GO:2001056)
